microRNA set: varicosity (GO:0043196)
Species: Mus musculus
Database: miEAA, GO Annotations indirect mature

microRNAs (24):
- mmu-miR-7b-5p
- mmu-miR-425-5p
- mmu-miR-146a-5p
- mmu-miR-181a-5p
- mmu-miR-377-3p
- mmu-miR-362-3p
- mmu-miR-15a-5p
- mmu-miR-301b-3p
- mmu-miR-181d-5p
- mmu-miR-466q
- mmu-miR-181b-5p
- mmu-miR-16-5p
- mmu-miR-17-5p
- mmu-miR-1941-5p
- mmu-miR-129-5p
- mmu-miR-329-3p
- mmu-miR-758-3p
- mmu-miR-26a-5p
- mmu-miR-378a-3p
- mmu-miR-181c-5p
- mmu-miR-3102-3p
- mmu-miR-223-3p
- mmu-miR-3095-3p
- mmu-miR-3069-3p
